Organism: Rattus norvegicus
Source: Gene Ontology annotations
Aspect: biological process
Evidence codes: IDA direct assay; IEA electronic annotation; IMP mutant phenotype; ISO sequence orthology; ISS sequence or structural similarity

Genes annotated directly (5):
- Fgb (fibrinogen beta chain): involved in, IEA; ISO
- Grp (gastrin releasing peptide): involved in, ISS; ISO
- Ildr1 (immunoglobulin-like domain containing receptor 1): acts upstream of or within, ISO
- Prkd1 (protein kinase D1): involved in, IMP PMID:16648482
- Spink1 (serine peptidase inhibitor, Kazal type 1): involved in, IDA PMID:2755938

Genes annotated directly: involved in, ISO (5):
Hfe, Tfr2, Rasl10b, Fgg, Fga

Further genes annotated to more specific terms (145):
Ecrg4, Glud1, Selenot, Rph3al, Ppp3cb, Abat, Acsl4, Glrx, Cacna1d, Pfkfb1, Doc2b, Osbp, Npy, Trpm4, Prkn, Lepr, Kiss1, Trpm5, Gabbr1, Prkce, Gcg, Pfkm, Rbp4, Adcy8, Glul,
Camp, Jak2, Gpr68, Mcu, Casr, Lif, Trpa1, Oga, Agt, Crhr2, Serp1, Cartpt, Nr0b2, Lrp1, Neurod1, Irs1, Aldoa, RT1-Db1, C2cd2l, Gip, Sstr5, Gpld1, Nlgn2, Pex5l, Snap25,
Tardbp, Trh, Myh9, Glp1r, Mir7b, Lrrc8a, Kif5b, Hcfc1, Ptger4, Bad, Ffar1, Aacs, Hnf1a, Pla2g6, Crhr1, Ghrh, Mlxipl, Baiap3, Capn10, Trpm2, Sirt1, Ucn3, Irs2, Ghrhr, Nnat,
Myrip, Nmu, Ptbp1, Cacng4, Cckbr, Gnas, Cacna2d1, Pdx1, Mrgpre, Hif1a, Ucn, Arrb1, Sox4, Slc2a2, Fto, Gper1, Cd38, C1qtnf12, Mpc2, Nr1h4, Tm7sf3, Slc30a8, Sirt6, Gal, Pck2,
Nkx6-1, Atg7, Gipr, Tcf7l2, Rfx6, Dynll1, Sirt3, Ncoa6, Gprc6a, Vsnl1, Oxct1, Abcc8, Sct, Tnfsf11, Cask, Isl1, Gpr27, Rab8b, Efna5, Ptger3, Cckar, Camk2n1, Nadk, Sybu, Gck,
Ppard, Gpr39, Rac1, Itsn1, Cacna1e, Gja1, Arhgef7, Abcg1, Crh, Drd2, Egfr, Psmd9, Ffar4, Blk, Cacna1c, Slc25a12, Ghrl, Adcyap1, Stx4, Aimp1

GO term: positive regulation of peptide hormone secretion
Any process that increases the rate, frequency, or extent of the regulated release of a peptide hormone from secretory granules.
Identifier: GO:0090277
Parent terms: is a positive regulation of peptide secretion; is a positive regulation of hormone secretion; is a regulation of peptide hormone secretion
Regulates: positively regulates peptide hormone secretion
Child terms with annotated genes: positive regulation of insulin secretion (114); positive regulation of corticotropin secretion (9); positive regulation of corticotropin-releasing hormone secretion (2); positive regulation of growth hormone secretion (13); positive regulation of glucagon secretion (3); positive regulation of somatostatin secretion (6); positive regulation of prolactin secretion (4); positive regulation of calcitonin secretion (2); positive regulation of substance P secretion (2); positive regulation of thyroid-stimulating hormone secretion (1)
